microRNA set: PI3K/AKT Signaling in Cancer
Species: Homo sapiens
Database: miEAA, miRPathDB Reactome mature

microRNAs (64):
hsa-let-7b-3p hsa-let-7f-2-3p hsa-miR-105-5p hsa-miR-1185-1-3p hsa-miR-1185-2-3p hsa-miR-124-3p hsa-miR-125a-5p hsa-miR-126-3p hsa-miR-1296-5p hsa-miR-132-3p hsa-miR-133b hsa-miR-135a-5p hsa-miR-140-5p hsa-miR-143-3p hsa-miR-145-5p hsa-miR-146b-5p hsa-miR-152-3p hsa-miR-182-5p hsa-miR-184 hsa-miR-193a-5p hsa-miR-199a-3p hsa-miR-199a-5p hsa-miR-19a-3p hsa-miR-200a-3p hsa-miR-200b-3p
hsa-miR-200c-3p hsa-miR-203a-5p hsa-miR-205-5p hsa-miR-206 hsa-miR-218-1-3p hsa-miR-22-3p hsa-miR-221-3p hsa-miR-222-3p hsa-miR-223-3p hsa-miR-224-5p hsa-miR-2861 hsa-miR-29a-3p hsa-miR-29b-3p hsa-miR-29c-3p hsa-miR-301a-5p hsa-miR-302b-3p hsa-miR-34a-5p hsa-miR-376c-3p hsa-miR-425-5p hsa-miR-429 hsa-miR-433-3p hsa-miR-4504 hsa-miR-4527 hsa-miR-4643 hsa-miR-483-3p
hsa-miR-499a-5p hsa-miR-503-5p hsa-miR-542-3p hsa-miR-574-3p hsa-miR-576-5p hsa-miR-582-5p hsa-miR-583 hsa-miR-6074 hsa-miR-6503-5p hsa-miR-654-3p hsa-miR-656-3p hsa-miR-6826-5p hsa-miR-7109-3p hsa-miR-744-5p
